Organism: Homo sapiens
Source: LncTarD

Positively regulated targets (3):
- PPP1R1A (protein phosphatase 1 regulatory inhibitor subunit 1A): Breast cancer, ceRNA(miR-3922-5p), cell invasion(+);cell migration(+); PMID 31797701
- FOXM1 (forkhead box M1): Lung adenocarcinoma, cancer progression(+);cell proliferation(+);cell migration(+);apoptosis process(-); PMID 31925650
- SOS1 (SOS Ras/Rac guanine nucleotide exchange factor 1): Cervical cancer, cell proliferation(+);cell migration(+);cell invasion(+); PMID 34387789

Negatively regulated targets (1):
- miR-105-5p: Cervical cancer, transcriptional regulation, cell proliferation(+);cell migration(+);cell invasion(+); PMID 34387789

Targets, other relation (1):
- YBX1 (Y-box binding protein 1): Gastric cancer, interact with protein, tumorigenesis(+); PMID 30286788

Regulator (lncRNA or gene): HOXC-AS3 (HOXC cluster antisense RNA 3)
